GO term: male analia development
Species: Drosophila melanogaster
Database: Gene Ontology annotations
Description: The process whose specific outcome is the progression of the analia of the male over time, from formation to the mature structure. The analia is the posterior-most vertral appendage that develops from the genital disc. An example of this process is found in Drosophila melanogaster.
Identifier: GO:0045496
Parent terms: is a analia development
Aspect: biological process
Evidence codes: IMP mutant phenotype; NAS non-traceable author statement

Genes annotated directly (2):
- dsx (doublesex): involved in, NAS PMID:11494318
- ken (ken and barbie): involved in, IMP PMID:14518006
